microRNA set: NONHSAG039040
Species: Homo sapiens
Database: miEAA, NPInter mature

microRNAs (26):
- hsa-miR-33b-3p
- hsa-miR-3167
- hsa-miR-301a-3p
- hsa-miR-6866-3p
- hsa-miR-130a-3p
- hsa-miR-494-3p
- hsa-miR-876-5p
- hsa-miR-454-3p
- hsa-miR-19b-1-5p
- hsa-miR-487b-3p
- hsa-miR-130b-3p
- hsa-miR-377-3p
- hsa-miR-5688
- hsa-miR-216a-3p
- hsa-miR-33a-3p
- hsa-miR-329-3p
- hsa-miR-342-3p
- hsa-miR-4295
- hsa-miR-301b-3p
- hsa-miR-3666
- hsa-miR-211-3p
- hsa-miR-212-5p
- hsa-miR-423-5p
- hsa-miR-362-5p
- hsa-miR-3184-3p
- hsa-miR-495-3p
